# midgut development

Organism: Gallus gallus
Source: Gene Ontology annotations
Aspect: biological process
Evidence codes: IEA electronic annotation

The process whose specific outcome is the progression of the midgut over time, from its formation to the mature structure. The midgut is the middle part of the alimentary canal from the stomach, or entrance of the bile duct, to, or including, the large intestine.

Genes annotated directly (2):
- SMO (smoothened, frizzled class receptor): involved in, IEA
- A0A8V0XN14: involved in, IEA

Identifier: GO:0007494
Parent terms: is a digestive tract development
